Organism: Homo sapiens
Source: Enrichr library Virus-Host PPI P-HIPSTer 2020
Set type: human proteins that interact, or are predicted to interact, with a virus or viral protein
Resource: http://phipster.org/

Genes (20):
CSNK2A1, GRB2, YWHAZ, ITGA4, SELP, STAT3, ELAVL1, CD46, BRCA1, SVEP1, YWHAG, YWHAQ, SRC, YWHAB, APP, YWHAE, CD55, FN1, NPM1, STAT1

Gene list: Human rhinovirus A65 1B
